Organism: Caenorhabditis elegans
Source: WormEnrichr library Coexpression Predicted GO Biological Process 2018
Set type: genes predicted for the term from their co-expression with genes already linked to it

Genes (72):
- daf-19 (RFX-like transcription factor daf-19)
- cfz-2 (Frizzled-2)
- magi-1 (Guanylate kinase;Membrane-associated guanylate kinase, WW and PDZ domain-containing protein 2;PDZ domain-containing protein)
- ags-3 (Activator of G protein signaling;TPR_REGION domain-containing protein;Tetratricopeptide repeat protein 28)
- syd-2 (Liprin-alpha)
- epg-7 (Autophagy-related protein 11 C-terminal domain-containing protein)
- ceh-20 (Homeobox protein ceh-20)
- lin-66 (GATA-type domain-containing protein)
- syg-2 (Nephrin;Synaptogenesis protein syg-2)
- cbp-1 (Protein cbp-1)
- lrch-1 (Calponin-homology (CH) domain-containing protein)
- mbk-2 (Dual specificity tyrosine-phosphorylation-regulated kinase mbk-2)
- nsy-1 (Mitogen-activated protein kinase kinase kinase nsy-1;mitogen-activated protein kinase kinase kinase)
- dpy-22 (Mediator of RNA polymerase II transcription subunit 12)
- sdn-1 (Syndecan;putative syndecan)
- dpy-27 (Chromosome condensation protein dpy-27)
- pbrm-1 (Bromo domain-containing protein;HMG box domain-containing protein)
- sop-2 (Polycomb protein sop-2;SAM domain-containing protein)
- sor-1 (Sop-2-related protein 1)
- tol-1 (TIR domain-containing protein)
- ten-1 (EGF-like domain-containing protein;Teneurin-1;Tox-GHH domain-containing protein)
- unc-84 (Nuclear migration and anchoring protein unc-84)
- egl-27 (Egg-laying defective protein 27;GATA-type domain-containing protein)
- cst-1 (Serine/threonine-protein kinase cst-1 37kDa subunit)
- spc-1 (Spectrin alpha chain)
- sup-26 (RRM domain-containing protein)
- hst-3.2 (Sulfotransferase domain-containing protein)
- gei-4 (BZIP domain-containing protein)
- ced-11 (Protein ced-11)
- pkn-1 (protein kinase C)
- cam-1 (Tyrosine-protein kinase receptor cam-1)
- efn-4 (Ephrin-4)
- spat-3 (E3 ubiquitin-protein ligase RING2 homolog spat-3)
- coh-1 (Rad21/Rec8-like protein C-terminal eukaryotic domain-containing protein;Rad21_Rec8 domain-containing protein)
- fox-1 (Sex determination protein fox-1)
- ptp-3 (Tyrosine-protein phosphatase Lar-like;protein-tyrosine-phosphatase)
- rabr-1 (RAB family)
- cnt-2 (Arf-GAP with ANK repeat and PH domain-containing protein cnt-2)
- hmg-1.2 (High mobility group protein 1.2)
- F14B4.1 (EGF-like domain-containing protein)
- lgl-1 (Lethal giant larvae homologue 2 domain-containing protein)
- mig-10 (Abnormal cell migration protein 10)
- madd-2 (E3 ubiquitin-protein ligase TRIM9)
- daf-3 (Smad protein daf-3)
- tbx-2 (T-box protein 2)
- snx-27 (Sorting nexin-27)
- vab-3 (Paired box protein 6 homolog)
- lsy-2 (Zinc finger protein lsy-2)
- zag-1 (Zinc finger E-box-binding homeobox protein zag-1)
- kal-1 (WAP-type 'four-disulfide core)
- dsh-1 (DiSHevelled related)
- mab-20 (Semaphorin-2A)
- let-19 (Mediator of RNA polymerase II transcription subunit 13)
- gldi-4 (ZZ-type domain-containing protein)
- epc-1 (Enhancer of polycomb-like protein)
- mec-8 (RRM domain-containing protein)
- F47G4.4 (WD_REPEATS_REGION domain-containing protein)
- let-526 (ARID domain-containing protein)
- alg-2 (Protein argonaute-1)
- ldb-1 (LIM domain-binding protein 1;LIM interaction domain-containing protein)
- chd-3 (Chromodomain-helicase-DNA-binding protein 3 homolog)
- tsp-21 (Tetraspanin-21)
- ceh-6 (Homeobox protein ceh-6)
- eya-1 (Protein phosphatase eya-1)
- cdc-25.2 (M-phase inducer phosphatase;M-phase inducer phosphatase cdc-25.2)
- plx-2 (Plexin-2)
- pha-4 (Defective pharyngeal development protein 4)
- sax-3 (Protein sax-3)
- zfp-1 (Zinc finger protein zfp-1)
- cls-3 (Protein CLASP-3)
- egl-46 (Transcription factor egl-46)
- ebax-1 (SWIM-type domain-containing protein)

Gene list: regulation of transcription from RNA polymerase II promoter (GO:0006357)
